# ZFHX3 (zinc finger homeobox 3)

Organism: Homo sapiens
Source: ChEA3 tissue library, prostate
Content: genes co-expressed with the factor in samples of this tissue

Co-expressed genes (300):
PKNOX2 STUM PTPRS RBMXL3 FEZF2 FOXF2 LRRC26 ADCY9 FOXP4 SLC12A5 AMDHD1 SIPA1L3 FBXL8 SLC38A9 RP11-192H23.4 REPS2 PCDHGB1 TAPBP TRPM4 MYLKP1 RP11-958N24.1 PKD1P1 SLC7A5P2 ANO7 BBS5
AC005077.14 TULP4 BCAM SYT7 GALNT17 PTPRN2 ZC3H4 RP11-382A20.3 GTF3C1 NTS PKD1 PLCG2 PSD4 PRR12 HMCN2 SRCAP LTBP4 TOB2 SEC16A SHROOM2 MTRNR2L3 TOM1L2 PLCZ1 GREB1 RP11-152F13.13
SETD1B GSG1L TMEM121B PIP5K1C DOP1B BICRA SLC25A42 CANT1 SLITRK3 HSPA1A TRPS1 LRP1 SLC45A3 SPDEF SP5 ACOX3 MTCL2 HECTD4 CABIN1 KDM4B RREB1 DTX2P1 EMILIN1 IGSF9B NFIC
MAML3 TNXB RP11-578F21.2 ZNF91 RP11-589F5.4 PKD1P6 RP11-5A19.5 TNRC18 TMEM268 TLE3 GUSBP3 MECP2 ADGRA2 FYCO1 MVB12B NCOR2 FOXK1 ATP11A COBL PPM1H ERBB2 GJA6P PNPLA7 ZNRF3 KMT2D
SLC22A23 HIPK2 CHRNA2 SIDT2 MAU2 TNS1 MLLT6 RP11-49K24.9 RAB3D SLC7A8 LFNG ZNF264 JUND HSF4 METTL21A ARHGAP1 HDAC4 NECTIN2 WDFY3 IQSEC1 GNG7 CREB3L1 VSTM2L ESRP2 ESCO1
ZNF75A AC090498.1 BICRAL DISP2 PTGIS TUBGCP6 DNAJB1 ANKRD30BL WWP2 C9orf152 RP11-41L14.1 RP11-700F16.2 LRBA CACNA1H CASTOR2 GASK1B TET3 LA16C-431H6.6 PLA2G4F SYVN1 RP11-974F13.5 SEMA4D ARHGEF17 LUZP2 FLNA
NISCH MS4A4E SHANK2 PLXNB2 CICP14 GSE1 NATD1 IRGQ PCDHB13 WHRN AXIN2 AL590235.1 EP400 BOC SLCO3A1 MYO15B PABPC1L2B PHLPP1 TRRAP RASD1 HCFC1 ABAT SEMA4G MGRN1 MAN2B2
JPH2 MANEA DIP2A MAML1 SPTBN2 ARFGEF3 AL513122.1 CBFA2T2 RP11-1212A22.1 CYBC1 ZNF646 ZZEF1 VMAC CERS4 ZBTB16 ST6GAL1 BRPF3 TSC2 WNK2 C15orf40 FOXN3 GTPBP1 ZNF703 NPTXR PER1
FOXO3 CBX7 ITPKB RASEF KMT2B PRRC2A ZNF462 EXD3 SUN2 ZNF609 H6PD B3GAT1 FBRS SGSH AC255361.1 DMWD MEGF8 SDK2 JPH4 FRMPD3 PNKD RHOB DCHS1 TBC1D24 FBRSL1
ZC3H7B PLXNA3 CUX2 ARHGEF34P KIF13B TPSB2 NR4A1 DNAJA4 CHRD RAB11FIP1P1 SLC30A4 HSPA1B AGPAT3 RTEL1-TNFRSF6B TACC2 NPDC1 MZF1 PCDHGA2 ERGIC1 IRS2 MN1 DIP2C CAMSAP3 AC010970.2 SH3RF1
IRS1 SAMD4B TSC22D4 RETREG3 FOXF1 SCAF8 HSPG2 MBD6 PTP4A3 GTF2IP13 MTMR3 ACTL10 WNK1 AC005336.5 TBC1D16 URB1 PIGQ NFIA SNED1 SLC2A10 PCDHGA12 RP11-274B21.3 TP53INP2 TNS2 ELOA3P
KATNIP ZCCHC2 SRRM2 TBC1D9 BAHCC1 SOX13 ZBTB4 KIAA0513 TTYH3 KLHL36 C2orf72 PIEZO1 FURIN MCF2L TMCO5B CLEC16A VIPR1 SIK2 AL589743.1 TBC1D17 STEAP2 BCL9 SNRNP70 DNAH1 GAK
